Organism: Homo sapiens
Source: Harmonizome
Chemical ligand-receptor interactions curated by experts

[3H]SR48 968: TACR2
[125I]CXCL11: CXCR3
[3H]OT (human mouse rat): AVPR1A, AVPR1B, AVPR2, OXTR
L-779 976: SSTR2
[D-Phe6 Cpa14 ψ13-14]bombesin-(6-14): GRPR
(+)-5-(5-bromothiophen-3-yl)-5-methyl-4-oxo-4 5-dihydro-furan-2-carboxylic acid: HCAR2
[125I]IRL1620: EDNRB
(6E)-8-[(9Z)-3 6-difluoro-9H-fluoren-9-ylidene]-3 5-dihydroxy-8-(1-methyl-1H-1 2 3 4-tetrazol-5-yl)oct-6-enoate: HMGCR
[Ala6 D-Trp8]galanin-(1-15)-ol: GALR3
[3H]MDL105519: GRIN1, GRIN2A, GRIN2B, GRIN2C, GRIN2D
[125I]BQ3020: EDNRB
[3H]candesartan: AGTR1
[3H]NFPS: SLC6A9
[125I]APNEA: ADORA3
CP 99994: TACR1
[Thi5 8 D-Phe7]bradykinin: BDKRB2
17-phenyl-ω-trinor-PGE2: PTGER1, PTGER2, PTGER3
[3H]WAY100635: HTR1A
butaprost (free acid form): PTGDR, PTGER2, PTGER3, PTGER4, PTGIR, TBXA2R
5-[(2S)-2-(phenoxymethyl)pyrrolidin-1-yl]sulfonyl-1-(phenylmethyl)indole-2 3-dione: CASP7
[125I]SB258585: HTR6
[3H]spiperone: DRD2, DRD3, DRD4
D-Nal Cys Tyr D-Trp Orn Val Cys Nal-NH2: GRPR, NMBR
[3H]AVP: AVPR1A, AVPR1B, AVPR2, OXTR
L-748337: ADRB3
d(CH2)5[Tyr(Me)2 Thr4 Tyr-NH29]OVT: AVPR1A, AVPR1B, AVPR2, OXTR
[3H]NBI-49202: GNRHR
[D-Ala2 F5 Phe4]dynorphin-(1-13)-NH2: OPRK1
[125I]H2 relaxin: RXFP1
[Leu8 des-Arg9]bradykinin: BDKRB1

Collection: Guide to Pharmacology Chemical Ligands of Receptors
